Organism: Homo sapiens
Source: Rat Genome Database disease ontology annotations
Evidence codes: IAGP association of genotype and phenotype

Genes annotated directly (14):
- ANO5 (anoctamin 5): IAGP from ClinVar; IAGP from ClinVar PMID:21186264; IAGP from ClinVar PMID:22336395; 2 more
- CAPN3 (calpain 3): IAGP from ClinVar; IAGP from ClinVar PMID:10330340; IAGP from ClinVar PMID:14981715; 8 more
- DYSF (dysferlin): IAGP from ClinVar; IAGP from ClinVar PMID:10766988; IAGP from ClinVar PMID:11198284; 20 more
- FKRP (fukutin related protein): IAGP from ClinVar; IAGP from ClinVar PMID:16368217; IAGP from ClinVar PMID:16634037; 1 more
- PLEC (plectin): IAGP from ClinVar PMID:17576681; IAGP from ClinVar PMID:25741868
- POMT1 (protein O-mannosyltransferase 1): IAGP from ClinVar; IAGP from ClinVar PMID:12369018
- POMT2 (protein O-mannosyltransferase 2): IAGP from ClinVar PMID:15894594; IAGP PMID:17923109; IAGP from ClinVar PMID:18414213; 1 more
- SGCA (sarcoglycan alpha): IAGP from ClinVar; IAGP from ClinVar PMID:12075495; IAGP from ClinVar PMID:12566530; 3 more
- SGCB (sarcoglycan beta): IAGP from ClinVar PMID:25862795
- SGCD (sarcoglycan delta): IAGP from ClinVar; IAGP from ClinVar PMID:10735275; IAGP from ClinVar PMID:25741868
- SGCG (sarcoglycan gamma): IAGP from ClinVar; IAGP from ClinVar PMID:10942431; IAGP from ClinVar PMID:18285821; 1 more
- TRAPPC11 (trafficking protein particle complex subunit 11): IAGP from ClinVar; IAGP from ClinVar PMID:17576681; IAGP from ClinVar PMID:23830518
- TSPAN1 (tetraspanin 1): IAGP from ClinVar PMID:11709191; IAGP from ClinVar PMID:15236414
- TTN (titin): IAGP from ClinVar PMID:24033266; IAGP from ClinVar PMID:28492532

Further genes annotated to more specific terms (60):
- LOC126806423
- SNUPN (snurportin 1)
- LIMS2 (LIM zinc finger domain containing 2)
- HMGCR (3-hydroxy-3-methylglutaryl-CoA reductase)
- LOC126806422
- DPM3 (dolichyl-phosphate mannosyltransferase subunit 3, regulatory)
- SLC35D1 (solute carrier family 35 member D1)
- SFTPC (surfactant protein C)
- LOC126806420
- LAMA2 (laminin subunit alpha 2)
- TTN-AS1 (TTN antisense RNA 1)
- CLASP1 (cytoplasmic linker associated protein 1)
- POGLUT1 (protein O-glucosyltransferase 1)
- TNNI3 (troponin I3, cardiac type)
- TRIM32 (tripartite motif containing 32)
- LOC126806430
- POMGNT2 (protein O-linked mannose N-acetylglucosaminyltransferase 2 (beta 1,4-))
- LMNA (lamin A/C)
- LOC126806432
- AXIN2 (axin 2)
- ASTN2 (astrotactin 2)
- POMK (protein O-mannose kinase)
- SRPK3 (SRSF protein kinase 3)
- LOC126806427
- GMPPB (GDP-mannose pyrophosphorylase B)
- JAG2 (jagged canonical Notch ligand 2)
- LOC129935185
- LOC126806425
- LOC129992585
- TOR1AIP1 (torsin 1A interacting protein 1)
- LDB3 (LIM domain binding 3)
- NOTCH1 (notch receptor 1)
- VDR (vitamin D receptor)
- DSC2 (desmocollin 2)
- CRPPA (CDP-L-ribitol pyrophosphorylase A)
- FOXRED1 (FAD dependent oxidoreductase domain containing 1)
- SLC9A6 (solute carrier family 9 member A6)
- TCAP (titin-cap)
- LOC126806431
- LOC126806428
- LOC129935183
- LOC129935182
- FBN2 (fibrillin 2)
- POMGNT1 (protein O-linked mannose N-acetylglucosaminyltransferase 1 (beta 1,2-))
- RNU4ATAC (RNA, U4atac small nuclear)
- LOC126806433
- LOC126806424
- LOC126806421
- CHCHD10 (coiled-coil-helix-coiled-coil-helix domain containing 10)
- L1CAM (L1 cell adhesion molecule)
- DES (desmin)
- DSP (desmoplakin)
- POPDC3 (popeye domain cAMP effector 3)
- PALLD (palladin, cytoskeletal associated protein)
- DAG1 (dystroglycan 1)
- FLNA (filamin A)
- LOC126806429
- FKTN (fukutin)
- LOC126806426
- POPDC1 (popeye domain cAMP effector 1)

Disease: autosomal recessive limb-girdle muscular dystrophy
A limb-girdle muscular dystrophy has material basis in autosomal recessive inheritance.
Identifier: DOID:0110274
Synonyms: recessive limb-girdle muscular dystrophy
Parent terms: is a autosomal recessive disease; is a limb-girdle muscular dystrophy
Child terms with annotated genes: autosomal recessive limb-girdle muscular dystrophy type 28 (1); autosomal recessive limb-girdle muscular dystrophy type 26 (1); autosomal recessive limb-girdle muscular dystrophy type 23 (3); autosomal recessive limb-girdle muscular dystrophy type 27 (1); autosomal recessive limb-girdle muscular dystrophy type 29 (1); muscular dystrophy-dystroglycanopathy (limb-girdle) 15 type C (1); myofibrillar myopathy 1 (5); autosomal recessive limb-girdle muscular dystrophy type 2Z (1); autosomal recessive limb-girdle muscular dystrophy type 2A (7); autosomal recessive limb-girdle muscular dystrophy type 2B (5); autosomal recessive limb-girdle muscular dystrophy type 2C (1); autosomal recessive limb-girdle muscular dystrophy type 2D (3); autosomal recessive limb-girdle muscular dystrophy type 2E (2); autosomal recessive limb-girdle muscular dystrophy type 2F (1); autosomal recessive limb-girdle muscular dystrophy type 2G (1); autosomal recessive limb-girdle muscular dystrophy type 2H (3); autosomal recessive limb-girdle muscular dystrophy type 2J (24); autosomal recessive limb-girdle muscular dystrophy type 2L (3); autosomal recessive limb-girdle muscular dystrophy type 2Q (1); autosomal recessive limb-girdle muscular dystrophy type 2S (1); autosomal recessive limb-girdle muscular dystrophy type 2W (1); autosomal recessive limb-girdle muscular dystrophy type 2Y (1); autosomal recessive limb-girdle muscular dystrophy type 2X (1); autosomal recessive limb-girdle muscular dystrophy type 2O (2); autosomal recessive limb-girdle muscular dystrophy type 2P (1); autosomal recessive limb-girdle muscular dystrophy type 2T (1); autosomal recessive limb-girdle muscular dystrophy type 2U (1); autosomal recessive limb-girdle muscular dystrophy type 2M (1); autosomal recessive limb-girdle muscular dystrophy type 2K (1); autosomal recessive limb-girdle muscular dystrophy type 2N (1); autosomal recessive limb-girdle muscular dystrophy type 2I (1); muscular dystrophy-dystroglycanopathy type B14 (1); muscular dystrophy-dystroglycanopathy type C12 (1); muscular dystrophy-dystroglycanopathy type C8 (1)
